Disease: Intrauterine adhesions
Species: Homo sapiens
Database: DisGeNET, all sources
UMLS: C1704274
Class: Disease or Syndrome

Score below 0.1, mostly text-mined (24):
MMP9, TGFB1, POU5F1, CXCL12, VEGFA, CXCR4, POU5F1P3, POU5F1P4, AKT1, RUNX2, EGF, ESR1, SMAD2, SMAD3, SMAD4, SMAD7, SDC1, SOX2, ARHGAP29, NUS1, MIR326, SNORA2C, MIR1291, MIR466
